# NONHSAG053814

Organism: Homo sapiens
Source: miEAA, NPInter mature

microRNAs (12):
hsa-miR-106a-3p, hsa-miR-106b-3p, hsa-miR-141-3p, hsa-miR-142-3p, hsa-miR-200a-5p, hsa-miR-20b-3p, hsa-miR-211-3p, hsa-miR-3064-3p, hsa-miR-379-3p, hsa-miR-5590-3p, hsa-miR-6835-3p, hsa-miR-744-3p
